# abnormal osteoclast cell number

Organism: Mus musculus
Source: Mouse Genome Informatics, Mammalian Phenotype annotations of single-gene genotypes

deviation from the average number of the specialized phagocytic cells associated with the absorption and removal of the mineralized matrix of bone tissue

Genes whose perturbation gives this phenotype (4):
- Ccr2 (C-C motif chemokine receptor 2): Ccr2<tm1Ifc>/Ccr2<tm1Ifc> PMID:19330010
- Pdk4 (pyruvate dehydrogenase kinase, isoenzyme 4): Pdk4<tm1Tok>/Pdk4<tm1Tok> PMID:21803180
- Csf1 (colony stimulating factor 1 (macrophage)): Csf1<op>/Csf1<op> PMID:8929623
- Limd1 (LIM domains containing 1): Limd1<tm1Gdl>/Limd1<tm1Gdl> PMID:17092936

Further genes annotated to more specific terms (117):
Dkk2 Clcn7 Dpp3 Ebf1 Cartpt Spp1 Fblim1 Pmepa1 Rgs10 Akr1a1 Notch3 Farp2 Pcdh7 Nfe2 Cebpb Nlrp3 Pthlh Rassf2 Sh3bp2 Tob2 Ankrd11 Tnfsf11 Thra Postn C3ar1
P2rx7 Ccl2 Pth Gnptab Gab2 Inpp4b Rab33b Fosl2 Ano5 Plcg2 Selenow Mir338 Fgfr3 Stat1 Ctsl Cemip Trpv5 Ibsp Hivep3 Tcirg1 Gpr55 Fos Hcst Bbln Tnfrsf11b
Egr1 Camk4 Notch2 Ly6a Gata1 Hfe Clec2d Id1 Idh2 Il6st Col10a1 Tmem64 Itln1 Thrb Ncor2 Gt(ROSA)26Sor Sgpl1 Esr1 Wrn Lrp5 Inpp5d Sparc Msx2 Wdr1 Nos2
Tnfrsf11a Sfrp4 Cyp19a1 C3 Mitf Hspg2 Lif m12137Asr Iapp Mc4r Npy2r Ciita Sqstm1 Vcp Sostdc1 Snx10 Tcf7 Tmem178 Cyp27b1 Ctsk Irs1 C5ar1 Kl Esrra Cnot3
Lifr Cldn18 Cd47 Dmp1 Ager Suco Lrrk1 Mims1 Ighm Mmp2 Gulp1 Irak3 Itgb3 Ppard Zfp467 Ggt1 Nfkb1

Identifier: MP:0004983
Parent terms: is a abnormal osteoclast morphology
Child terms with annotated genes: increased osteoclast cell number (71); decreased osteoclast cell number (56)
